Organism: Homo sapiens
Source: Harmonizome dataset HuGE Navigator Gene-Phenotype Associations
Set type: phenotype
Association: gene-phenotype associations by automated GWAS curation
Measurement: genetic association by text-mining

Genes (201):
MIR196A2, SPP1, FASLG, HDAC10, IL1B, ZBTB12, OGG1, TAP1, EIF2S1, AXIN1, IL18, OAS1, CCL3L1, HLA-F, GSTP1, APOH, KIF1B, KIR3DL1, IGF2, KIR2DL4, HMGB1, IFNG, HLA-A, KIR3DL2, CISH,
IFNAR2, ERCC2, CCL5, TLR3, HSPA5, HULC, DRD4, KIR2DS2, MIR499A, MMP3, KIR2DS3, HLA-DQB1, OAS2, ADAR, LTA, IL23R, TGFB1, MLH1, TGFBR3, KLRC4, IL17A, EPHX1, PAK4, GRIN2A, SELE,
STAT1, NXF3, CRP, EHMT2, HSPA1B, PGD, OASL, TANK, MX1, GNLY, ITGAV, IL6, AGT, XRCC1, CCR5, HFE, HLA-DPB1, CIITA, SRD5A2, KIR2DL2, KIR2DS5, FAS, CYP3A4, ACE, CCL2,
KIR2DS1, MICA, MALAT1, MTTP, COL3A1, COL1A1, HLA-G, TGFA, KIR2DL5A, MDM2, IFNGR2, CTNNB1, APOE, IFNAR1, NAT2, IFNA1, IRF2, APOBEC3G, IL1RN, UBE2L3, ESR1, ERCC5, NAT1, RNASEK, UBE4B,
NFKBIA, FURIN, PGF, IRF8, IL16, FOXP1, JAK1, IFNL4, CXCL10, HLA-DQA1, KIR3DS1, IL12A, ICAM1, FDX1, CYP27B1, EDN1, IL10, TLR9, IL4R, IL1RAP, HLA-B, RAB40AL, KIR2DL1, PTEN, KLRK1,
SERPINE1, TLR5, TAP2, IFNLR1, IFNL3, TERF1, STAT4, CD14, MBL2, IL21, NFE2L2, HRAS, JAK2, APOBEC3B, IRF1, IRF3, PNPLA3, IL20, HAVCR2, PDCD1, OAS3, LEPR, GSTT1, BRAF, KLRD1,
EGF, IL21R, TEP1, XBP1, CXCL8, UGT1A7, VDR, DDIT3, TP53, GSTM1, KIR2DS4, IFNL2, HLA-DPA1, IFNA5, HLA-E, CR1, CYP3A5, KRAS, MBP, MIR146A, NRAS, MIR218-2, HLA-DRB1, TNF, POT1,
XRCC3, KIR2DL3, KIR3DL3, IL10RB, IL4, IL12B, TERT, IRF9, HLA-C, IFNGR1, CTLA4, TLR2, IL2, IL19, XRCC4, KLRC1, KIR2DP1, AR, CYP1A1, DEPDC5, TLR4, SLC10A1, HSPA1L, HLA-DQB2, TCF19,
ATF6

Gene list: Hepatitis B, Chronic
